# Orofaciodigital Syndrome

Organism: Homo sapiens
Source: Harmonizome dataset DisGeNET Gene-Disease Associations
Set type: disease
Association: gene-disease associations curated from genetic association studies
Measurement: genetic association by data aggregation from genome-wide association and other genetic association studies

A genetic disease that is characterized by malformations of the face, oral cavity, and digits with polycystic kidney disease and variable involvement of the central nervous system and has_material_basis_in X-linked inheritance of an OFD gene. (Human Disease Ontology, DOID_4501)

Genes (31):
- NEK1 (NIMA related kinase 1)
- C2CD3 (C2 domain containing 3 centriole elongation regulator)
- GYS2 (glycogen synthase 2)
- TCTN3 (tectonic family member 3)
- PDE6D (phosphodiesterase 6D)
- DDX59 (DEAD-box helicase 59)
- KIAA0753 (KIAA0753)
- KIF7 (kinesin family member 7)
- SDCCAG8 (SHH signaling and ciliogenesis regulator SDCCAG8)
- TBC1D20 (TBC1 domain family member 20)
- SERPINA4 (serpin family A member 4)
- FOXG1 (forkhead box G1)
- FAM149B1 (family with sequence similarity 149 member B1)
- HFM1 (helicase for meiosis 1)
- INTU (inturned planar cell polarity protein)
- IFT57 (intraflagellar transport 57)
- TBC1D32 (TBC1 domain family member 32)
- OFD1 (OFD1 centriole and centriolar satellite protein)
- RAB18 (RAB18, member RAS oncogene family)
- CEP290 (centrosomal protein 290)
- TMEM107 (transmembrane protein 107)
- CPLANE1 (ciliogenesis and planar polarity effector complex subunit 1)
- CDKL5 (cyclin dependent kinase like 5)
- TCTN1 (tectonic family member 1)
- TMEM231 (transmembrane protein 231)
- PCBD1 (pterin-4 alpha-carbinolamine dehydratase 1)
- GLI3 (GLI family zinc finger 3)
- SCLT1 (sodium channel and clathrin linker 1)
- CEP20 (centrosomal protein 20)
- TMEM216 (transmembrane protein 216)
- ANOS1 (anosmin 1)

Link: https://www.disgenet.org/browser/0/1/0/C0796102
